Gene list: MP_ABNORMAL_EYE_MOVEMENT
Species: Mus musculus
Database: MSigDB 2026.2.Mm, Mammalian Phenotype Ontology
Description: deviation from the normal motility of the visual organs
Exact source: MP:0001389

Members (5):
Ap3b1, Grid2, Opn4, Pou4f2, Rem2
